Bronchiolitis obliterans organizing pneumonia
Homo sapiens, Enrichr library Rare Diseases GeneRIF ARCHS4 Predictions

Set type: genes associated with a disease
Resource: https://www.ncbi.nlm.nih.gov/gene/about-generif

Genes (200):
ACOD1, ACTN1, ADAM8, ADGRB1, ADGRF4, ADM, ADORA2A, AMPD3, ANXA8, ANXA8L1, AP5Z1, ATOSB, BCL3, C22orf23, C5AR1, CAPNS2, CD274, CD276, CDH3, CEBPB, CERS3, CFL1, CHI3L1, CHPF2, CKAP4,
CLCA2, CLCF1, COL16A1, COL17A1, COL6A3, COL7A1, CSF3, CXCL3, CXCL8, DRAP1, DSC1, DSC3, DSG1, DSG3, EHD1, FAM20C, FCRL6, FGFBP1, FOSL2, FSCN1, FTH1, GJB2, GJB3, GJB5, GJB6,
GNAI2, GNB2, GPC1, GPR84, GPR87, GRAMD1A, GRINA, GRN, GSDME, HCAR2, HCAR3, HELZ2, ICAM1, IER3, IFFO2, IFNGR2, IL10, IL18BP, IL1A, IL1B, IL1RN, IL20RB, IL27, IL6, IRAK2,
IRF6, ITGA3, KCNN4, KCTD11, KDM6B, KLHDC8A, KLK5, KPLCE, KRT14, KRT15, KRT16, KRT17, KRT5, KRT6A, KRT6B, KRT6C, LAIR2, LAMA3, LAMB3, LAMC2, LAMP1, LANCL2, LILRB2, LILRB3, LIMK2,
LMF2, LRP10, LYPD3, MAGED1, MAGED4, METRNL, MICALL1, MMP10, MMP14, MMP19, MPZL2, MRC2, MYO9B, NAA38, NDUFA3, NECTIN1, NFKB1, NFKB2, NINJ1, NIPAL4, NREP, OASL, OBP2A, OSCAR, OSM,
PCDHGC3, PDLIM4, PDLIM7, PERP, PEX14, PFKFB3, PGLYRP3, PHC2, PILRA, PKP1, PLAUR, PLD3, PLEKHO1, PLK3, PLPPR2, PML, PNLIPRP3, PNMA1, PPARD, PPP1R18, PRAF2, PTHLH, RAB11B, RAB5C, RAB7B,
RELB, RNF19B, RPL29P11, S100A11, SBNO2, SDC1, SDF4, SERPINB13, SERPINB2, SERPINB5, SFN, SLAMF7, SLC15A3, SLC2A6, SLC39A13, SLC43A2, SLIT2, SOCS3, SPHK1, SPI1, SPSB1, SRC, TFE3, TGS1, TICAM1,
TIMP2, TMEM158, TNF, TNFAIP2, TNFRSF1A, TNFRSF1B, TNFSF9, TNIP1, TNS4, TRAF1, TREML3P, TREML4, TRIM29, TSPO, TTYH3, TUBB2B, TUBB3, UBALD2, UPP1, VAV1, VEGFA, VIM, WFDC5, ZC3H12A, ZYX
